Curated Gene Ontology annotations of one organism
Evidence codes: EXP inferred from experiment; IDA direct assay

beta-ketoacyl-acyl-carrier-protein synthase III activity (molecular function, GO:0033818)
- fabH (Beta-ketoacyl-[acyl-carrier-protein] synthase III): enables, EXP PMID:30587339

beta-ketodecanoyl-[acyl-carrier-protein] synthase activity (molecular function, GO:0061990)
- fabH: enables, EXP PMID:30587339

hyaluronate lyase activity (molecular function, GO:0030340)
- hylB (Hyaluronate lyase HylB): enables, IDA PMID:38052825
- hylA (Hyaluronate lyase HylA): enables, IDA PMID:38052825

extracellular region (cellular component, GO:0005576)
- hylB: located in, IDA PMID:38052825
- hylA: located in, IDA PMID:38052825

Organism: Cutibacterium acnes
